MP_ABNORMAL_PROAMNIOTIC_CAVITY_MORPHOLOGY
Mus musculus, MSigDB 2026.2.Mm, Mammalian Phenotype Ontology

any structural anomaly of the cavity of the developing embryo that is formed within the epiblast tissue prior to the closing of the proamniotic canal by the amniotic folds

Exact source: MP:0011197

Members (23):
- Nr5a2 (nuclear receptor subfamily 5, group A, member 2)
- Hsp90b1 (heat shock protein 90, beta (Grp94), member 1)
- Rangap1 (RAN GTPase activating protein 1)
- Ppp1r8 (protein phosphatase 1, regulatory subunit 8)
- Trim33 (tripartite motif-containing 33)
- Dab2 (disabled 2, mitogen-responsive phosphoprotein)
- Brca2 (breast cancer 2, early onset)
- Tln1 (talin 1)
- Taf13 (TATA-box binding protein associated factor 13)
- Hnf1b (HNF1 homeobox B)
- Fgfr1 (fibroblast growth factor receptor 1)
- Gadd45gip1 (growth arrest and DNA-damage-inducible, gamma interacting protein 1)
- Dad1 (defender against cell death 1)
- Smad2 (SMAD family member 2)
- Sbds (SBDS ribosome maturation factor)
- Nbn (nibrin)
- Cops3 (COP9 signalosome subunit 3)
- Zbtb17 (zinc finger and BTB domain containing 17)
- Traip (TRAF-interacting protein)
- Bmp2 (bone morphogenetic protein 2)
- Prmt1 (protein arginine N-methyltransferase 1)
- Lims1 (LIM and senescent cell antigen-like domains 1)
- Usp7 (ubiquitin specific peptidase 7)
